ZNF707 (zinc finger protein 707)
Homo sapiens, ChEA3 tissue library, colon

Content: genes co-expressed with the factor in samples of this tissue

Co-expressed genes (300):
EID2B PRR3 APBA3 ANAPC15 ZNF250 ZNF668 POP4 PSTK PRICKLE3 CCDC163 ZSCAN25 SUGP1 FDXACB1 FMC1 ZBED8L KCNAB3 STYXL1 RBM14-RBM4 LNP1 FAAP20 ARTN RPUSD3 VCPKMT ZNF540 ZNF574
SDR42E2 SNAP47 EFHB PEX39 NOSIP ZNF696 FAAP24 METTL1 CYB5D2 ZNRD2 ZNF595 FHL3 MRPL55 BORCS6 C9orf43 CCDC142 RRS1 RAB4B-EGLN2 PAM16 SYN3 GPANK1 ZNF570 HIGD2B AC004980.7 MPV17L2
ZNF324B SLC9B1 SPMIP6 MRPS28 MAP3K15 ELL CETN3 MEIOC SPMAP2L AC069368.3 MROH8 AD000671.6 KMT5C TIMM8A AC037459.4 HIRIP3 EFCAB5 RP11-729L2.2 ZNF408 ZNF200 TMEM17 RIBC2 MORN1 PROSER3 RP11-211G3.2
TEC TUBGCP5 TMEM134 IFT22 CMC4 CIMIP2B ELOC RAD51C DDX41 RIN1 WDR83 ASB6 SUPT20HL2 TMEM60 UTP11 RP11-541E12.1 TAMM41 ADRB2 NTMT1 C1orf52 TSSC4 TRADD RP11-211N8.3 ATG10 MPLKIP
RFESD DCTN3 TMEM175 STPG1 LLPH RP11-452D2.2 ZFPM1 HAPLN2 DPH1 SCNM1 PMS2P2 EIF4BP9 FAR2P3 H2BC20P RPL37AP1 CORO6 MSTO1 FBXO24 EIF1AD C17orf75 ZNF235 HINFP DOLPP1 ZNF786 CLHC1
MUTYH CEP295NL ATRIP TTC33 ZNF566 C18ORF21 C1orf174 FRG2C ZNF2 TMEM239 WDR18 ARL17B AC006486.9 MTERF2 PPIE RPUSD1 RFX2 UBE2F-SCLY B3GAT3 GPN3 ZNF875 RPP38 TRMT2A CACTIN RP11-195F19.5
TMUB2 CSTPP1 CERS4 SGF29 ADHFE1 HAUS3 UBE2D4 FAM76A STX8 ZNF345 CDC20B C12orf43 NDUFAF6 U91328.2 ELP6 GNG7 UBOX5 PTCD1 NKAPL LINC02693 SH2D6 UNC79 CHMP1B2P FBXL18 PROCA1
BCL7B MOK CDCA3 ABCF3 UTS2B PLIN5 CMSS1 WDR86 RNASEH2C ZKSCAN8P1 CRYBB2P1 RSRC2 NUDT13 NLRP14 SFXN5 WRAP53 C5orf34 RP11-174O3.3 C18orf32 PMS2P1 MAGOH RABL2B PDCD6IPP2 SNAPC2 CTU1
POLR2E CDPF1 ING1 YDJC HELQ KANSL1L KXD1 EMD E4F1 MTHFD2L CYB5R4 DR1 ZNF555 ZSCAN16 RP13-672B3.5 ZNF620 ALKBH6 ISG20L2 C12orf57 HYKK TEPSIN IL23A RPEP4 LRRC14 DFFB
MAPKAPK3 POLR1G RAP2CP1 LAGE3 RBP7 TFAP4 HAUS2 CCDC71 CMC2 CECR2 CDADC1 CLPTM1 ZNF586 SBDSP1 KCNJ16 AP3B2 MTARC1 USP42 UBALD1 AC241585.1 AARSD1 SCN1B CTD-2521M24.13 EP400P1 SLC25A41
ZNF669 TMEM138 CCDC7 LIN7B KCNE4 CINP ATPAF2 ZNF791 PPAN TSSK6 RP11-97C18.1 RNFT2 ZNF528 POLR3A CCDC157 DEMA1 IFT43 SLC10A3 HERC2P4 KLF10 ALG11 MED25 SLC27A5 ALG14 DUSP19
CTD-2006C1.13 POLR2F MYC RP1-313L4.4 WDFY2 IRAK1BP1 SYNPO2L SLC75A1 COPS7B MAGEA2B TRIB1 CTD-2135J3.4 CTD-3105H18.18 ZNF526 LIMS3 EHD1 SPRTN AC037482.2 CMTM7 EFCAB11 NQO2 PEDS1 C16orf86 ASH2L DDX49
